# Ilf2 (interleukin enhancer binding factor 2)

Organism: Mus musculus
Source: TFLink, small-scale evidence

Targets (1):
- Acrv1 (acrosomal vesicle protein 1): inferred by curator [TRRUST]; PMID 17942973, 29087512
